Organism: Arabidopsis thaliana
Source: Gene Ontology annotations
Aspect: biological process
Evidence codes: IBA biological aspect of ancestor; IDA direct assay; IMP mutant phenotype

Genes annotated directly (2):
- AT3G01015 (TPX2 (targeting protein for Xklp2) protein family): acts upstream of or within, IMP PMID:29167353
- KINESIN-13A (P-loop containing nucleoside triphosphate hydrolases superfamily protein): involved in, IDA PMID:24280391; IBA

Genes annotated directly: involved in, IBA (6):
- AT1G11160 (Transducin/WD40 repeat-like superfamily protein)
- AT1G18550
- AT3G16060
- AT5G08390 (Transducin/WD40 repeat-like superfamily protein)
- AT5G23430 (Transducin/WD40 repeat-like superfamily protein)
- DWA3 (Transducin/WD40 repeat-like superfamily protein)

GO term: microtubule depolymerization
The removal of tubulin heterodimers from one or both ends of a microtubule.
Identifier: GO:0007019
Synonyms: microtubule disassembly; microtubule shortening
Parent terms: is a microtubule polymerization or depolymerization; is a protein depolymerization; is a supramolecular fiber organization
